Factor: AFF1 (ALF transcription elongation factor 1)
Organism: Homo sapiens
Source: GTRD 20.06 (part 5 of 6)
Method: at least one ChIP-seq meta-cluster of the factor in the promoter, -1000 to +100 bp from the transcription start site

Bound genes, continued:
PSKH1, RNF213-AS1, PIR, DLK2, EPB41L2, ENSG00000258457, DHX8, PLXNA1, HDAC10, MBD3, RNF115, AC012508.2, VGF, RBM25, CALM2, ENSG00000280890, NYAP1, TRMT61A, CHMP1A, ENSG00000225880, PRKAR1B-AS2, PABPC4, GMPR, YARS2, LACTB2,
SSH2, AIP, DOHH, SEMA7A, SSBP4, NMBR, ASPDH, HIRIP3, CLK1, ESF1, UBE2N, SH2B1, C1orf216, MYRIP, SH3BP1, AP000692.2, ENSG00000280778, AP005137.2, SLC12A2-DT, SGCB, CENPE, MAGI2-AS3, ANKRD24, HECTD3, MAP4K1,
ENSG00000280440, PUDP, ZDHHC7, HACL1, DPH1, CDC42SE2, EIF3D, KBTBD2, ATAD3C, VAC14, KIF2A, CNTLN, SEMA4G, MOCS2, CREBBP, ENSG00000239569, ENSG00000197912, LMLN, NRDC, LOC124902769, CENPF, HYAL2, SMCR8, P2RX5-TAX1BP3, AL355001.2,
SLC38A9, UBE2A, ENSG00000214089, ENSG00000214646, CCDC71L, IBA57-DT, SORCS1, H3C7, ENSG00000256030, ENSG00000267144, TRIOBP, AL049648.1, ENSG00000260927, APOOL, RNA5SP505, P2RY2, SRSF4, PTPRF, ANKRD13C-DT, AC012368.1, GGACT, C1orf74, NFE2L1-DT, NCK1, SETD1A,
NAGLU, TAF15, LINC01572, FAM217B, B4GALT2, AGBL5, PTBP2, TMBIM4, VPS8, FJX1, AC110285.5, TATDN2, PRR29-AS1, AC027801.3, DPF3, ENSG00000260991, BTNL9, ENSG00000234636, CD47, FAM117A, C9orf72, PREPL, INHBA, ENSG00000257327, ANKRD46,
AC084082.1, LINC01535, ENSG00000255517, RIMS3, CDC25B, ENSG00000220804, GGPS1, PRR36, DUSP1, PDZRN4, NATD1, ENSG00000151327, MIR5695, MOB3B, FAM228B, RPP21, LINC02361, MCC, TOMM22, MIR3661, MAP3K1, CCNT1, UBXN4, PRKX, FAM168B,
CASP8, VANGL2, EFHB, SV2B, ANKRD54, RNU4ATAC18P, CRYM, ENSG00000233766, RASSF8-AS1, SMIM30, PRC1, CYTH2, RIOX2, MLXIP, SNF8, SMCO4, RPL35A, RAB11B, AL139288.1, AP006621.1, ENSG00000279422, SNX15, FAM187A, UBL7, CHTOP,
RAB11FIP2, PRRT4, CCDC85C, PANK1-AS1, SPG11, ENSG00000196096, EIF3E, ABCA5, ADK, SLC25A19, DMGDH, ATOX1, PIF1, LINC03021, PRKCQ, TIMMDC1, ENSG00000278860, SC5D, DBI, ENSG00000255054, CHD1, DPM2, PRICKLE2-DT, G3BP2, ZNF224,
ENSG00000260669, RNF180, GGA1, STXBP4, NOG, ENOSF1, ZNF33B, RASA3, HOXA9, FAM241B, BDNF-AS, LY6G5C, TTC29, LETMD1, VARS2, UBN2, SMYD3, LDLRAP1, RABGAP1L-DT, SLC35A3, FAM161A, SNORD60, CTDP1, KCNN3, PJA2,
MRTFB, EPHB6, MIR191, NCAM1-AS2, DCAKD, PTPRJ, CAST, FBXL8, ENSG00000276496, HDAC11, PYGM, VCPKMT, ENSG00000273341, CCDC28A, FAM107B, POLI, EPCAM, C14orf93, MGAT4B, SLC39A7, ANTKMT, RNU6-692P, METTL25, ENSG00000235021, UTP15,
MDK, EMC9, TACC2, ZFR, FAF1, ATP6V0B, TYW1, ADPGK, SBDS, RFPL2, ENSG00000279315, EXOC3L1, AC092119.3, ZNF783, RPL23AP8, RAVER2, AC103952.1, ADAM15, PTOV1P1, TMEM105, RPL36AP14, HADHA, ENGASE, ENSG00000279601, ABCA7,
H2BC17, EIF4E1B, FIP1L1, INTS11, ENSG00000268889, PDCD2L, DYNC2I2, ENSG00000244490, THSD7A, OGDHL, C12orf76, FLOT1, FHL1P1, MRPS30-DT, ZNF566, BORCS8, XRCC5, G2E3, AC022778.1, SMG9, L3MBTL1, BRMS1L, DCTN6-DT, SNURF, FKBP1A,
FANCA, TGIF2-RAB5IF, ENSG00000267340, RHBDF2, MIR4727, CUX1, ZCRB1, SH3GLB1, FOXRED1, PLAC8, XPO4, ENSG00000228616, PCBD2, ZSWIM9, H3C1, SIVA1, PIGH, AC093249.2, VEZT, SRF, ARFGAP3, SNORD58B, MEGF10, DNMT1, SRP68,
BRCA1, FAM110B, SLC16A7, TMEM266, BOD1, ENSG00000263063, AL158071.4, PTGES3L, SRSF6, GLTPD2, SRD5A3-AS1, GLS, ADNP2, RWDD3, FAM111B, EMC8, RNA5SP283, ENSG00000262481, FYCO1, WDR17, TMEM11-DT, EP400, B3GNT3, PDE7A, AC243571.2,
YTHDC2, SNHG32, KPNA3, SNAP23, SNX4, PSMB3, JARID2, PLP1, MYO19, PRLHR, SAP30L, ENSG00000151611, ZNF75D, CFAP298-TCP10L, CREG2, AC068025.1, NEUROG2, TYMS, NR4A1, MIR4512, WDR75, PTPRG, ENSG00000256615, MRPL34, AL020997.2,
PYCR3, MPV17L, TLCD4, SLC12A2, ARHGAP29, WDR35-DT, OPTN, PMF1-BGLAP, RRAD, ENSG00000272139, RTN4RL1, FLVCR1, NADSYN1, PRDX6, AL355075.4, PDE6D, PPP1CC, NDUFAF8, DIP2A, MYSM1, PRKCH, ATP23, SUGP1, ENSG00000279369, SEM1,
ENSG00000272933, KCNA2, UMAD1, STAT5A, DNAJC24, FGF22, PBX1, ENSG00000255236, EXD3, TTLL5, PPIE, PIERCE2, PPTC7, MYL12B, AC117394.2, TYSND1, AC007375.3, ENSG00000224806, GEMIN2, NNT, WNK3, ENSG00000258982, WASHC5, ENSG00000265028, CENPK,
ENSG00000275645, BRCC3, NDUFB5, ADAM10, ENSG00000256407, ZNF433, ZZZ3, KASH5, ACP7, FANCG, SERPINB6, ENSG00000253954, ENSG00000250634, SLC75A1, PRKAB1-AS1, DPY19L3-DT, ENSG00000272853, RBM22, ACBD7, FAM186A, ZNF230-DT, WDR91, ENSG00000270090, INTS2, PPP1R17,
ZNF133, AC005523.1, TPST1, ENSG00000258881, TTC6, ZNF24, KICS2, SRP72, RIMS2, RMND1, ANKIB1, LLPH, CCDC78, GMNN, NREP, WDR38, ADNP, NFYB, CNN3, R3HDM2-DT, ENSG00000232265, RANBP10, SLC35H1, DHX29, ENSG00000277460,
ACOT8, LNP1, ENSG00000224238, CENPH, LAYN, RNFT1-DT, ARHGAP19-SLIT1, GPAA1, EI24, CTSA, TMEM143, CORO7, MCM2, CTNNA1, PSEN2, ENSG00000244239, NUDT4, CRIP2, KIF21A, SMIM24, MTCO3P12, LOH12CR2, ZNF749, CNTN4, NRBF2,
H3-3B, FOXN3, ENSG00000271340, LSM1, GCGR, P2RX4, RCC1L, ADGRV1, KAT5, MAD1L1, PTGER4, PRCC, NPTX1, CARNMT1, RDH11, ACOT13, CSNK2A2, AL139424.1, FGD4, ARPC5L, MYCNOS, DOCK1, H2BC16P, HNRNPLL, IFT81,
ENSG00000253213, KRT8P52, HDAC6, BBLN, FOXA1, FAM47E-STBD1, SLC18A3, HOXB6, C21orf58, MKNK1, WEE2-AS1, ENSG00000277994, DTYMK, AC005224.1, GSTM5, SLC30A9, UBE2Z, AC064801.1, ENSG00000178882, AC092620.2, AC051619.7, SLC38A4, ZNF41, PSMA7, ZNF891,
DENR, B4GALT7, GIGYF1, NEK7, TMEM131, ACOX1, AKAP1, FZR1, FAM234A, ZNF678, USP20, EPHA7, UBAP2, PDSS1, ZNF425, UBAC2, ILRUN-AS1, HMBOX1, WWOX, ZNF503-AS2, ENSG00000262587, ENSG00000283580, RN7SKP107, FAM174C, PELI1,
ZNF569, ENSG00000259577, B4GALT4, AC022167.1, SLC27A1, ENSG00000256717, NKAPP1, ENSG00000234692, RHOC, SH3TC1, SELENOW, MIR141, MKKS, RAB6A, RPL38, UQCRB, SCARNA2, ZSCAN20, DRC10, YME1L1, CREBL2, LCDR, XXYLT1, B3GALNT2, RALYL,
TTLL12, NRXN3, ABCD2, NUDT12, ZNF544, ENSG00000283321, NCKIPSD, ATN1, TESC, ACADVL, PAX7, CHN2, AC008897.2, RPL26P4, ARFIP1, RAD51-AS1, CRELD2, PBXIP1, ZC3H12A, FAXDC2, USP38-DT, AKR7A2, ZBTB3, CCNO, ERCC2,
FAM78B, PLA2G4F, PODNL1, MT-ATP6, SLC22A5, RIPK1, ZFAND3, RASD1, ENSG00000245330, KCNH5, HERPUD2, MACROH2A2, SNHG25, H2AC12, CDCA3, GNB5, MECR, FOXB1, LINC01168, TWF1, ENSG00000242759, VASN, GLRA1, PRDM16-DT, AUNIP,
SPATA20, TOX4, TMEM245, KRR1, PCOLCE2, TOP6BL, BOLA3-DT, ENOX2, SCAF11, ENSG00000213740, TRBV6-1, C1QBP, COG3, MRTO4, ENSG00000240875, H4C1, HOMER2, SIPA1L3, ENSG00000257477, ENSG00000227133, INKA2-AS1, CETN2, SPAG7, MIR3936HG, AL109976.1,
MFGE8, LOC107985020, SACK1D, SMYD5, ARL4D, CGNL1, MIR181A2HG, ZNF546, MAP3K9-DT, RNF13, ENSG00000280129, SLC25A3, SLX4, RPS12, H2BC27P, AL139035.1, CSRNP3, METTL5, SPICE1, FFAR4, AC061961.1, ENSG00000214265, RPL6, STAM-DT, ENSG00000227014,
ENSG00000283189, RGS20, DIABLO, TXNRD1, CRB2, DCP2, LENG1, ZHX1-C8orf76, LINC00910, ZNF273, MYBPC2, RASSF1-AS1, HEXIM1, KHK, ENSG00000255432, LMBRD2, ARHGAP4, AASDHPPT, NCK2, C10orf143, ENSG00000267147, AC005625.1, SIRAL1, UGP2, SOWAHA,
PABIR1, CPB2-AS1, RBM33-DT, PACSIN1, PGBD4, RUSC1, ENSG00000282836, ACTR10, CEP41, ENSG00000272195, DNTTIP2, NKAIN4, GRIP1, NBPF25P, PDXDC2P-NPIPB14P, GPS2, MORN2, BMPR2, PRH1, ENSG00000251461, ZNF350, MLLT10, RBM45, FAM216A, ARL6,
RBM3, IL6ST-DT, PAPOLA, MRPL12, PIM3, ENSG00000283251, PUSL1, PCM1, WNT5A-AS1, NEMF, UQCRH, RO60, MATCAP2, SCAMP3, ABLIM2, YWHAH, TPCN1, AC064807.3, SRP54, C6orf136, AC080013.5, PPP3CB-AS1, LOC101929270, ENSG00000278922, ZNF827,
PRKRA, CLDN7, ANKRD34C-AS1, ENSG00000234233, PMS2P4, BCAN, ENSG00000228667, ENSG00000254275, TAF2, BCAP29, FOXC2, ZNF25-DT, RORC, AL359711.2, GNAO1-DT, ZNF185, PPP1R3B, PPFIA1, NUP37, RAD21L1, MTRR, HPCAL4, TMEM169, SERTAD2, IQCK,
SLC16A13, PHF13, GCLM, DLGAP4, GPBP1L1, ENSG00000273155, HJURP, LINC02615, ZNF562, MALAT1, HIPK2, THOC5, EMSY, ENSG00000272822, BABAM1, LINC02577, CIZ1, DDAH1, EHD1, CAMK2G, ENSG00000260493, RALY, MANF, PIK3CA, NEDD1,
CFL2, GPRIN1, AZIN2, PATL1, WDR35, ZMYND10, ENSG00000259045, MAD2L2, ENSG00000233008, AC135048.3, SMIM12, P3H4, MED22, AP000936.1, RMDN3, CCAR1, CELSR3, CDKL3, WHRN, TACO1, LATS1, ADGRA3P1, CELF4, GLA, IQCH,
KCTD5, ENSG00000272657, ENSG00000228485, TRIAP1, SAP30, MMP2, AC008735.2, UHRF1, PARP4, RPL26L1, STARD10, GABARAPL1, HNRNPUL2, TMEM120A, CISD2, STARD4-AS1, ARMH3, SCRN1, KAZALD1-DT, RNF168, ENSG00000258777, DLX1, OSBPL9, KXD1, SDHAP3,
ENSG00000228242, KLF16, ORC1, PNP, CTNNBIP1, PGAP6, TBCEL, ENSG00000274259, AC128687.2, TXNDC15, RHPN1-AS1, PPIB, VPS35L, ATP9A, DPYD, STK35, PRIMPOL, P3H3, CDC42EP4, PXDC1, ENSG00000269352, FN3KRP, SLC12A9-AS1, TRAPPC2, MRPL10,
HYLS1, DKKL1, DNPEP, SAMD5, OGDH, PRTG, AL160411.1, NEU1, ICA1L, SH3PXD2B, NOSIP, KATNA1, IDE, ELAC1, AMMECR1L, NDE1, MYO5B, TNIK, COLGALT1, CCDC125, PRELID3A, SPATA2L, MAPKAPK5-AS1, GSTO1, GLI4,
TRIB3, TIPARP, ATP1A3, ATP6V1D, BCORL1, AL596094.1, DENND4B, TUBGCP5, GTF3C2-AS2, GDPD1, GNB4, HES5, COX5B, SAP30L-AS1, WASHC2A, AC026691.1, GOLPH3, PRKDC, FBXO9, VTRNA1-1, EML6, FARS2, ASNSD1, SEC61A2, TESK2,
NDRG2, IMMP1L, ENSG00000260641, LINC00240, ENTPD5, NUP98, CACNB2, EEF1A2, ADAMTS9, RARS1, ENSG00000275468, PRAF2, ZYX, DAZAP2, TMUB1, AC118755.2, VAPA, PATZ1, POMK, GOT1, UBE2O, ZNF667, TRIM67, IGF2BP1, ZNF766,
SP4, CASC2, UTP6, CSK, ACTR6, PGAM1P11, SEMA3A, COL23A1, MRPL13, ENSG00000278013, CHADL, ENSG00000267852, ENSG00000238123, SSU72P1, ENSG00000253133, PLEKHH1, ZNF593, AL162595.2, TM4SF1, FAAP20, PEX5, TMEM52, ATG14, PRRC1, SOD2,
CCDC57, DENND4C, POLR1C, EXOC8, TMEM126A, GPRC5C, HOXA11, KIF16B, ENSG00000157306, MIR4681, HSPA8, OSBPL1A, HECW2, EFNB1, GSPT1, BCAN-AS2, ENSG00000272068, DDX17, TAF4, SPTBN4, MRM3, AL590666.1, WDR45B, AGAP3, AL512598.1,
RANBP3-DT, HEIH, BBS9, ZER1, ADAM29, IGF2-AS, ELK3, ENSG00000257800, SERPINH1, SLC30A1, SLC43A3, CAMKK2, CTNNB1, ENSG00000253100, ADGRB3, TTC1, AL157904.1, ZCCHC14, AC008406.3, MLYCD, ENSG00000261130, ATP6V1E1, SNAPC4, MIR202HG, PTS,
DCAF12, ENSG00000234350, MORF4L1, DOC2A, BRINP3-DT, RPL21P25, ZNF140, NDUFA7, LHFPL4, WDR59, DUS1L, MED27, PABPN1, ST8SIA6, SPAG8, FRMD6, PCDH10, COL6A4P1, LRP3, CFLAR, CDK18, KIF12, FMC1, ENSG00000197536, FBXO7,
UBXN7, NCBP2, MIR22HG, TMED3, REEP4, HNRNPD, PMEL, SEC61B, OLFML2A, HMGB2, EMX2, DNAJC27, STIM1, CDC73, AC016738.1, AC139530.1, ARHGEF25, SPTSSA, CIAO2A, EDC4, ENSG00000256810, SMTNL2, RPL31, ENSG00000241411, TMEM130,
SCO2, ZNF568, LGR5, RRAGD, COA7, PHLPP1, BCAS4, AC114956.1, RTN2, VIM-AS1, INKA2, AC020922.4, ENSG00000273269, AGO3, MEF2D, ENSG00000248092, ENSG00000280406, ARHGAP11B-DT, MED15, LYRM2, PCDHGA10, ATF7, TADA1, ENSG00000280417, MRPL42,
ADD2, AL592166.1, VWA8, GNAL, RBMX, SNHG3, H1-5, EVL, VKORC1, CABIN1, SYNGR3, STAP2, UBE2D2, PPP1CB, MAF, DAPK2, SPTY2D1, ERCC6L2, FKBP2, NR2F2-AS1, ITPRIPL1, ENSG00000279140, ZCCHC8, MT-ND3, CZIB,
ANAPC4, HDHD5, ENSG00000231881, NOL7, THRB, CKLF, LOC105375344, ERI2, AC008443.4, QARS1, DENND6B, IRF6, ITPK1, MMEL1, ZBTB44, CAPZB, NDUFB2, UNC5C, ENSG00000248334, NFE2L3, ZNF511, MAFTRR, TRMT1L, RFC2, CCT6A,
RAI2, RANBP6, MLKL, SLC5A4-AS1, TRAPPC2B, SSTR5, AL139384.2, ENSG00000255568, CD83, RPL37A, SPACA5, COL12A1, IRF2BP1, SYMPK, ACBD5, TRAM2, RTN3, CEP43, ENSG00000168852, RNF31, AFG3L1P, ENSG00000263370, AC001226.1, MT-TV, MCPH1,
CBX7, SLC37A4, ENSG00000196295, LINC01686, SLC35B4, QPCTL, TMEM232, UBALD1, ENSG00000226239, LMCD1, GLYCTK, LINC01169, RIMS1, TSSK6, SSR4P1, ADAMTS19, MAP6, SLCO4C1, GABPB2, BTBD1, MCM3, B3GLCT, IL17B, TOB1, MRPS30,
CHDH, GYG2, ELMO3, TIGD1, H1-10, AMER1, TMEM131L, VMP1, MINAR1, C10orf88, LOC124901355, CRK, AC020978.5, ENSG00000238290, SF3B2, AL357078.1, MT-CO2, IGFL4, RN7SL328P, CIMAP3, PPP1R42, ZC3H8, ENSG00000257052, HOXC5, NDFIP1,
SQSTM1, ZNF354A, MIR4475, ENSG00000251508, ZNF552, KCNQ1OT1, KCNJ3, SFTPC, ENSG00000221990, UCP2, LOC124909376, XRCC4, SULT6B1, AL157813.1, CRACDL, NUFIP1, PAGR1, LINC01844, SMYD4, ACADL, AL138831.1, PTPA, AC098934.4, LMBR1, SCARNA16,
TAF1A, DHX9, ENSG00000262304, SNORA16A, DSC2, DUX4L17, OXSM, GNPNAT1, EHD4, NODAL, AC246785.3, CHMP5, CIAPIN1, RPL30, ENSG00000272172, OBSL1, AP001619.1, PACS2, CYP26B1, TMCC1, NCOA5, AL162258.2, NSDHL, PIAS4, PRPF4,
EPHB1, RNA5SP243, SPIN2B, TCTA, ZBED3, NPHP4, PLK1, AP1M2, TBC1D14, STAU1, RIBC1, RAPGEF3, HBD, HRK, SEMA3B, SCML1, MRPL51, SNAP91, ABRACL, AC138466.1, OAZ2, AKT2, TTLL4, IQSEC3, TASP1,
SGCA, TPD52L1, ODF2, ENSG00000267173, ENSG00000226435, PLPP1, LGI3, ENSG00000267140, PLCH2, PEX5L, LRRC63, ENSG00000271784, CAMSAP2, ANXA4, PRSS56, PLCL1, RHOD, MSH2, RAB11A, RFX2, ENSG00000259424, PPP1R36, HIPK1, MFHAS1, ENSG00000100101,
PRH1-PRR4, ACTN1, FBXO31, MORC4, KCTD16, EEF1A1P23, TRIM8, INCA1, TBCB, TRBV5-5, LOC392145, RAB1B, RAB1A, GTF3C5, MNX1, CDADC1, RAP2CP1, EIF2AK4, FOCAD-AS1, RNY3, IARS2, UPP2, PDF, BTN2A1, NDUFB3,
ZNF516, NT5DC2, PHTF2, HSD11B2, TOP1MT, MIMS2, RAG1, TTLL9, REC8, MSL1, CDC42BPG, FSTL1, RGS12, S100A13, H3C8, ENSG00000254732, OXLD1, COPB2-DT, ENSG00000227775, CCDC30, GIPC1, ACSL6, MAP1B, RWDD2B, ATG10,
DCTN3, KDSR, ZW10, HOXB3, UHRF2, SPC25, AC002368.1, GCA, DMAC2, DUSP28, CCDC77, THUMPD3-AS1, CLN3, SLC9B1, NUP155, ARHGEF3, ZSCAN12, ENSG00000259843, SLC22A4, HOTAIR, GPR19, ENSG00000213904, ZCCHC24, HSPA12A, MIR4999,
H2AC16, CUL3, DDHD2, CEBPA, TBCA, FOXO3, MREG, CTNND1, RBM18, C17orf107, LINS1, CYP2J2, GNAZ, VLDLR, TBC1D12, EOLA1, TBX2, ENSG00000257319, MRPS14, WWC2-AS2, AL031710.2, SNORD118, NGLY1, UFD1, NEK10,
CD69, UNG, ENSG00000230079, GLUD2, EPDR1, HMGN5, AC009126.1, ENSG00000260668, ENSG00000279063, ZNF689, ACSM3, AC008770.3, ZNF782, TPGS2, CD99P1, PAWRP1, ENSG00000226133, EPB41, PCYOX1, BID, VPS13B, SNX16, ENSG00000227540, ENSG00000213653, SORCS2,
BCL7B, TCF25, GATA5, HOXA4, WAS, AANAT, RNF181, ENSG00000279753, TCEAL4, ZNF711, AP006623.1, VPS35, NOL4L, MSANTD2, SESN2, EIF3A, TWF2, CPSF7, ZRANB2-DT, RAI14, MT-TK, MON1B, HTRA2, NRIP3-DT, PEX2,
ABCF1, AC068580.1, C19orf53, BMAL1, KDM5C, LOC105372430, BMP7, ZNF511-PRAP1, RORA-AS1, TMX4, CATSPERE, RNF216, ENSG00000250349, CRLF3, PRKD1, PCLO, ENSG00000283430, TFIP11, ZNF514, NAA50P2, ZNF555, MT1M, CHPF, COX7A2, SYNJ1,
ZFAND5, ZNF621, PXMP2, CORIN, SLC27A6, RPS21, PPIL3, RBM6, ENSG00000230690, GBX2, ENSG00000159239, SMIM19, FERRY3, SLC17A7, IER2, TMEM184A, MRPL9, SNRPD2, RLF, HEY2, AC098850.2, AF213884.3, CBFA2T2, AL031186.1, MANEAL,
MAN2A2, DMTF1, SEPHS1, AL121906.1, SMIM29, NEDD8-MDP1, AHCYL1, SYPL1, EIF3H, RXRA, MAP2K2, AL049796.1, ADAMTS10, TIMM17A, ING3, YEATS2, DNAJC3-DT, HOXA3, KIF20A, ZNHIT2, ENSG00000237517, TRPS1, NPAS2, OSER1-DT, CIMAP1D,
HENMT1, AC011379.1, NR5A2, POFUT1, STARD4, CAAP1, SNORD12B, GLMN, C5orf63, AL356859.1, PKNOX2-DT, TUBA4B, SEMA3G, RIMS4, ZNF737, ZMYM4, MT-CO3, PNKP, EMILIN3, TOM1L1, STARD3, NBEA, DLX4, ANAPC7, ST6GALNAC4,
WIPF2, ENSG00000267121, PKP3, GPC1-AS1, HCAR2, TPR, CDK11B, PDE4D, ZUP1, HOXD11, ADAMTSL4, CFAP100, PPP2R1A, RNF182, NEGR1, GBA1, EREG, PAN3, ENSG00000273272, WIZ, C10orf95-AS1, ENSG00000259349, MT1JP, WDR81, SLITRK3,
CPE, GLT8D1, PLA2G4C, ENSG00000254348, PSMC6, EVI5, KAT2A, IPO4, ENSG00000279700, GLCCI1, CCDC9, CATSPER1, SF3A1, ENSG00000215006, ENSG00000226074, SFTA3, TLE1-DT, YAE1, USP51, ENSG00000217801, USP14, MRPS31, ALG2, KLF4, NOS3,
BACE2, CFAP410, FAM135A, MRPS15, EEIG1, CA9, RASSF3, CARS1, ZRANB2, SEC13, NOX5, INAFM1, EDEM1, ENSG00000237436, SLC38A7, BCL7A, WWP1, AC010422.2, RNVU1-21, ENSG00000235042, TFB2M, NCBP3, TMEM222, ANKS1B, PPP2R1B,
SPECC1, ARHGAP25, SFT2D2, ENSG00000270532, TXN2, SNHG10, LIN7B, ENSG00000262001, RPL17, PCMT1, ZCCHC7, ZNF169, ENSG00000272104, ENSG00000266227, TSC22D1, SYCN, SNCG, PAK4, ELAC2, DYNC2I1, KATNAL1, LHFPL2, ENO2, SNHG5, DBR1,
GABPB1, ENSG00000232603, GOLIM4, TOR1AIP2, ENSG00000270316, GLRX, CDK19, RPS25, ENSG00000234688, ZFP69B, UBE2V2, PTCD2, LCLAT1, UBA52, EVC, PHKG2, RNF157, AL359710.1, AL451127.1, THAP10, ARV1, HLA-DMA, DNAJC13, SOWAHC, CIART,
AC120498.9, WDR87, AL136131.3, ATP6V1H, GIPC3, ENSG00000270604, PDE3A, MFF, MAST4, RNU5E-6P, NINJ1, ANKDD1A, FLNB, C1orf122, WDR36, TCF12, ENSG00000233246, ENSG00000273734, PARD6A, ZNF165, INTS9, TLE5, LRRN1, RELCH, ELK1,
ALOX5, MRPL35, SPRY2, ALG6, PPP1R3C, RBFOX1, CSGALNACT2, AGBL3, ZNF473-AS1, NAGPA-AS1, SCRIB, ENSG00000267598, HSPA13, ZNF491, RNF135, RCBTB2, C10orf88B, C3orf38, NECAB3, MTLN, KDM1A, C1QL4, SLC8A2, CHST1, MYCBP,
ALG8, ZNF528-AS1, UBB, AGPAT4, SART3, PPP1R2, YAE1-DT, ORC3, INPP5D, NEIL2, AGTR1, TUBGCP6, UBIAD1, HSPA5-DT, ODAD1, ENSG00000279742, ZNF547, RFT1, C2CD4C, SLC25A6, ENSG00000261431, BTBD10, GMNC, SPEF1, KCNJ2-AS1,
CCNG2, SLC22A15, CHEK1, SMYD2, PAK5, PICART1, SSBP1, CNEP1R1, BTN2A3P, CCDC110, FBXL5, HIRA, ACLY, ENSG00000269516, RTTN, LIPT2, ADGRF3, KCNQ1, PEX16, ANKRD11-AS2, ENSG00000226054, TM2D3, PLXDC2, LPCAT2, HEATR1,
LINC01639, FLJ13224, AL023803.3, E2F5, PTDSS1, KRABD4, VTN, MTRES1, N4BP3, ZPR1, MTMR9LP, GCH1, LOC401913, ENSG00000229388, ENSG00000223475, PATL2, ZSCAN5A, VCP, TYW2, MAPK1, IBA57, STC2, MBD5, ACSM1, PVALB,
TSPEAR, SCAF8, RAD52, NSMCE4A, TMEM74B, CTSD, PCGF5, HARS2, PARGP1, DDX11L10, PLEKHA4, AL392046.1, MCEE, PATJ, HSPA2, SMARCA1, MICOS10-DT, JKAMP, DKFZP434A062, COX16, ATP5MC2, ENSG00000225422, KAZALD1, CNGA4, ZNF583,
NPTX2, EMSY-DT, ASAH1, ENSG00000279446, INAVA, CCNP, GRIK4, BTBD6, SH3BGRL3, PAG1, VRK3, ENSG00000267059, XPA, ALG10, PC, ECI1, PREX2, ZNRF1, B4GALT6, SSTR5-AS1, C11orf52, FZD4, NSMAF, ENSG00000261423, RPSAP31,
BEAN1, FAM32A, FZD2, IL6ST, SPHK2, DNAJC7, MYG1, ENSG00000260148, USP3-AS1, PRKACB, BECN1, ENSG00000232298, ENSG00000188086, SREBF1, ALG11, ZKSCAN1, STARD6, HS6ST1, OCIAD1, ENSG00000260519, ATP5MC1, AC005225.2, BMF, DERL3, AC021188.1,
SNRNP70, R3HCC1, RBMXL1, SNORD110, ENSG00000120709, ZC3H15, AC005759.1, PALS1, KLF2-DT, SHLD1, LRRFIP2, SLC4A11, ENSG00000213228, E2F4, RNFT1, NPAS1, BICD1, KIF5A, APBB3, ENSG00000227589, DRD1, TTC21A, PKP2, PROSER2, ADIPOR1,
XPR1, Z99943.1, VCL, PRMT8, AC006213.2, ENSG00000256566, ASL, HMMR, LINC00886, LOC101928053, ZDHHC22, MTAP, ENSG00000251537, DMXL1, SKIL, ENSG00000267778, C3orf70, LINC01750, ADA2, SLC29A1, SLC4A7, RFESD, BEX3, PLSCR1, TNIP1,
ENSG00000233313, MRPL33, CHIT1, PLCD3, GTF3C2, FBXO27, FDFT1, RNY1, LOC124904535, WNT10A, GVQW3, SNORD45C, LINC02593, ENSG00000259132, ATR, FIG4, HSPB6, VWDE, GPC3, PDCD11, SNRPD3, MPC2, UBAC1, COMMD1, CLIP2,
HMBS, TRADD, ENSG00000228065, TECPR2, DAPK1, VPS11, CARD8, MAP3K2, NGRN, DCDC1, CXorf38, ARL6IP4, FKBP3, TPRA1, STAG3L4, SPEF2, TUBB, H2BC3, HAUS7, FAT1, FGD5-AS1, CDK5R1, CAVIN3, SOX9-AS1, SNORD27,
CORO6, FOXD1, PDAP1, NME1, ZNF417, TMSB15B, PSME3IP1, DANCR, HPGD, CHORDC1, FANCD2, PPP1R7, GATA6, MIER1, LOC124903398, RAP1GDS1, IPO9-AS1, BORCS5, SH2D3A, BSN-DT, ENSG00000270282, C19orf38, ZNF335, GUSBP1, MEA1,
RN7SKP175, SLC52A2, CFAP77, LMO2, POP4, YTHDF2, ECHDC1, TIGAR, CXADR, CCDC61, ERG28, VPS45, EID2B, LASP1, SLC25A38, ENSG00000259115, ZNF235, RAB6B, KCTD9, CTSH, BIVM, SUMO3, MIMS1, ZNF431, E2F3,
RPL36, IKBKB-DT, ELFN1, VPS9D1, RAB39A, BIRC3, ADNP-AS1, ASB13, PARP16, NOB1, SUMO2, RAD9B, CFL1, SRPRB, ENSG00000265907, SPATS2, CPLX2, LINC02454, NOP16, ENSG00000262831, PHLDB3, CCDC12, MIR210, LAMB1, MTX3,
BBOF1, CPLX3, NUP160, CATSPERD, LARP1B, SDK1, RN7SKP8, AL359878.1, ENSG00000258101, NTNG2, TIPRL, PVT1, SFR1, MYL12-AS1, CUL2, RABEP2, TAL1, STK11, PARPBP, XPC, EVX1, ADAMTS6, MMUT, S100A10, NFKBIZ,
SGO2, N4BP2, PDLIM7, GOLGA7, ANAPC5, FLOT2, COA3, GNGT1, LMNB2, APP-DT, STRN4, CHMP4C, TMEM147, BCL9L, XTBD1, ENSG00000273870, NME1-NME2, VPS37C, TCF19, AFF1, UBR7, BTBD9, USP53, RCN1, ENSG00000256742,
CPNE1, VGLL4, FAM86JP, CNPPD1, CIDECP1, CEPT1, LEPR, C1orf56, TOE1, NPAS3, KSR2, KLHL24, RPL18A, TRMT44, LINC00941, CCDC92, PPID, COG1, OSGEP, RCC1, SNORD104, SNX7, TMEM25, ENSG00000105793, TMEM201,
SLU7, RBM5, SP3, TMEM234, SMAP1, ENSG00000258636, ENSG00000176700, FBXO17, FIGLA, EDRF1, RASL10A, ROM1, GAD1, CLK3, ATP13A2, USP6NL, BTN3A2, ZNF496, MRPL43, SCAP, ORMDL3, AKT3, SHC1, MAP3K5, AL450344.3,
AL691432.2, SPPL2A, OTUB1, GUK1, ENSG00000267699, LOC101927259, AC004233.2, AC087752.3, SEMA6D, AC009961.1, SCAANT1, TMEM72-AS1, MICA, CWC25, PCGF1, AC034102.3, RNU6-92P, CHCHD7, ACADS, URI1, HLCS-AS1, SNX24, RNF146, RALB, RXRG,
LOC105371240, CABP7-DT, TDRD10, MRPL24, TMEM165, HEG1, CAP1P2, LOC124904890, AL732314.4, TRMO, ZNF548, OSCP1, AC008438.2, PSMD5, CHM, FZD6, USP33, ENSG00000264289, PLAAT3, ABTB3, SMPD4, CPNE9, ENSG00000235214, ING5, C16orf95,
HHATL-AS1, YTHDC1, WDR12, SPRY1, PDCD1, PRKCZ-DT, AP001062.2, PSMA2, DCAF13, SNORD42B, NALCN, PKD1, CCNQ, SUSD3, PPP6R3, AC040934.1, SOX10, ENSG00000268744, LIN28B, MIS12, RGS10, SESN3, ENSG00000112541, ENSG00000279584, CD81,
VAMP3, LHFPL6, RNASEH2A, ENSG00000215452, ZNF263, FLJ33534, DAP-DT, DDRGK1, ESAM-AS1, ENSG00000229931, DTNBP1, NOD2, NIPBL, ENSG00000255921, FAM219A, KRT8, DENND1A, ENSG00000249650, PGAP4, DLD, ZNF558, TIA1, ELF2, DNAH11, CENPB,
CXXC5, ENSG00000273106, SON, AC093702.1, ZNF300, SMUG1, ENSG00000236333, KREMEN2, AAR2, TMEM37, TBC1D31, SRSF10, RNF126, PLAG1, CLDND2, MAPK8IP3, HOXB5, PHF11, ENSG00000273154, TNPO1, RIMKLA, LRRC9, INTU, FPR1, NEMP2-DT,
LACTB, DNAAF9, ATP1A1, LRMDA, ABHD17B, PEDS1-UBE2V1, TOP3A, ZNF362, TNFAIP8, SNHG1, LGR4, GTF2F2, ALKBH7, CPEB2-DT, MIR3187, NPHP3-AS1, POLR1E, NECAP2, SMG1, SMARCA4, BCL2L2-PABPN1, CYP2W1, ATP11B, ENSG00000256646, ZIC2,
FAM53B, DMTF1-AS1, BTG2-DT, ENSG00000277859, ENSG00000270412, SLC6A6, UBE3A, TRIM62, MYO3A, FBN3, MPST, FYN, IL1R1, FMNL2, ENSG00000266149, RABL3, FIBP, PAIP1, ERCC6, OSGIN1, SLC6A1, GPR39, HTT, ATP6AP1, SHC4,
SLC35G2, SERPINF1, COX10, BHLHA15, CIROZ, PDE5A, ARF5, MIR7-3HG, CILK1, PAM, CLTC, LRRC20, CCZ1B, MITD1, RBM26, NFATC3, KMT5C, DLG1, FSD1, LOC124904917, POLE, DUSP23, CHGB, PDPR, CFAP74,
LYPD6B, KCTD10, FBXO46, DNAJB12, INPP1, C15orf61, AP001269.4, ENSG00000260455, SH3BGRL2, FHL3, MAP2K5, SERTAD3-AS1, INTS5, TSPAN12, ENSG00000269921, TENT5C-DT, ZNRD2, ENSG00000230932, ENSG00000255909, ICE1, OPA1, TMEM54, REPIN1, AKR1D1, CASZ1,
SH2D5, PIP4K2B, HNRNPA2B1, ZGPAT, BEND6, SCN5A, TMEM200A, ENSG00000272772, IL12A-AS1, CXXC1, ZFAND2A-DT, AC144836.1, DDA1, AC005324.5, AC126763.1, SPIRE2, MIR638, ZFHX4, PSMD4, ENSG00000235035, MT-TQ, IL18R1, ARHGEF12, CRELD1, CSNK2B,
GCNA, SLC9A3-OT1, MLX, DNAL1, PPP2CA, AMN1, SNORD84, TNRC18, PSMD7-DT, ODAD3, LRRC37B, BTNL12P, CTNNA2, NCOA6, MIR3621, AC020910.5, MPP1, LINC01915, TCF7L1, RBPMS2, PCBP3, AC098828.2, PPP1R18, HDDC3, UTP18,
H3C9P, MIR5708, EMBP1, AC090844.2, BAIAP2L1, SNORD30, AP000944.1, XPO1, SNRPA, HCG20, MGAT5, ISL1, LINC01128, RPLP2, GLIPR1L2, BAG1, NUP58, UBE2G1, RAB8B, ENSG00000228404, CDIPTOSP, FAM86FP, HLCS, GTF2H3, PSMC2,
DCP1A, TRBV6-3, XRCC2, C6orf52, AVPI1, ORMDL1, ENSG00000261691, SGPL1, MRPL30, UGDH, TIMELESS, SHMT2, TMEM59, PDHX, TXNDC9, LOC105379327, NFIA, RPL6P28, CNR1, TSGA10, PRKCSH, DCUN1D5, PALB2, FOXR1, ZFAND2A,
EP300, SERTAD3, ENSG00000228393, PTPN1, ZFP64, SLC14A1, COA6-AS1, ORAI1, CBLL1-AS1, PGDP1, MUS81, PCNA, PTMS, NKAPD1, ANKRD27, NR2F2, ZNF10, PTMA, CXorf58, SS18L1, NAA15, FBXO24, SERPINB1, VWA8-AS1, NORAD,
VSTM2A, MAP3K7, POLG, LHX4, SOD1, GAMT, KRTCAP2, CCNI, NENF, VSTM2B, OSBPL8, DQX1, EPS15, MEIS3, CABP7, RNVU1-2, KCTD8, CISH, NFIX, ZNF324B, AC103925.1, PALM2, HOXA10, PDGFA, BLOC1S5,
TMEM18, AC133550.3, CD8A, PRRT2, GPS1, TLE3, FOXP2, COX19, ENSG00000272647, ZNF700, JAKMIP2, MAP2K5-DT, WNT4, DDIT4L, SLC16A2, SLC25A40, LAX1, TSLIG3B, SLC25A22, STX16-NPEPL1, ADCY7, MAEA, TBL1X, ATP5MFP1, TMPO-AS1,
MRPS34, YAP1, RAB35-AS1, IFT46, LOC124900372, HCFC2, AC009118.2, ENSG00000255139, CIMAP1C, TCTN3, DMXL2, NALF2, AC026471.1, HEXD, OSBPL7, BMP6, CYP51A1, ENSG00000249740, NKILA, DERL1, ENSG00000248925, PRDX5, FXYD5, CACNB4, NUTM1
